# UDP-N-acetylglucosamine biosynthetic process (GO:0006048)

Organism: Mus musculus
Source: miEAA, GO Annotations indirect mature

microRNAs (32):
mmu-miR-10a-5p, mmu-miR-10b-5p, mmu-miR-1187, mmu-miR-1192, mmu-miR-1195, mmu-miR-1198-5p, mmu-miR-126a-5p, mmu-miR-136-5p, mmu-miR-139-5p, mmu-miR-1905, mmu-miR-194-5p, mmu-miR-223-3p, mmu-miR-3082-5p, mmu-miR-3089-5p, mmu-miR-339-5p, mmu-miR-431-5p, mmu-miR-466a-5p, mmu-miR-466b-5p, mmu-miR-466c-5p, mmu-miR-466d-5p, mmu-miR-466e-5p, mmu-miR-466i-5p, mmu-miR-466k, mmu-miR-466l-5p, mmu-miR-466o-5p,
mmu-miR-466p-5p, mmu-miR-495-3p, mmu-miR-511-3p, mmu-miR-669e-5p, mmu-miR-706, mmu-miR-804, mmu-miR-871-5p
